GO term: regulation of cellular senescence
Species: Bos taurus
Database: Gene Ontology annotations
Description: Any process that modulates the frequency, rate or extent of cellular senescence.
Identifier: GO:2000772
Parent terms: is a regulation of cellular process
Regulates: regulates cellular senescence
Child terms with annotated genes: negative regulation of cellular senescence (11); positive regulation of cellular senescence (4)
Aspect: biological process
Evidence codes: IEA electronic annotation; ISS sequence or structural similarity

Genes annotated directly (4):
- NEK4 (NIMA related kinase 4): involved in, IEA
- RSL1D1 (ribosomal L1 domain containing 1): involved in, ISS; IEA
- NUAK1 (NUAK family kinase 1): involved in, IEA
- PNPT1 (polyribonucleotide nucleotidyltransferase 1): involved in, IEA

Further genes annotated to more specific terms (14):
ARG2 CGAS FBXO5 FZR1 RBL1 SIRT1 SIRT6 SLC6A6 TBX2 TERT TWIST1 WNT1 YBX1 YPEL3
